Guide to Pharmacology Chemical Ligands of Receptors
Organism: Homo sapiens
Source: Harmonizome
Chemical ligand-receptor interactions curated by experts

AGTR1 ([Sar1 Cha8]Ang-II)
SLC15A3, SLC15A4, SLC38A5 ([14C]histidine)
HTR1B, HTR1D ([125I]GTI)
OPRD1 (DSTBULET)
PTH1R ([Ala1 12 Aib3 Gln10 hArg11 Trp14]PTH-(1-14)-NH2)
HTR1A, HTR1B, HTR1D ([3H]8-OH-DPAT)
TRPM3 (NN-dimethyl-D-erythrosphingosine)
GPR84 (2-hydroxy capric acid)
ACE (ramipril; A dipeptide that is the prodrug for ramiprilat, the active metabolite obtained by hydrolysis of the ethyl ester group. An angiotensin-converting enzyme (ACE) inhibitor, used to treat high blood pressure and congestive heart failure. (Chemical Entities of Biological Interest Ontology, CHEBI_8774))
TAAR1 (R(-)amphetamine; An amphetamine that has formula C9H13N. (Chemical Entities of Biological Interest Ontology, CHEBI_42724))
CTSG (1 3-bis(phenylmethyl)-1 3-diazetidine-2 4-dione)
CHRNA7 (PHA-709829)
CCKAR, CCKBR (CI-988)
DRD3 ([3H]7-OH-DPAT)
CCR4 ([125I]CCL27)
PTH1R, PTH2R ([Trp23]PTHrP-(1-36) (human))
HTR4 ([3H]RS 57639)
GRIN2A, GRIN2B, GRIN2C, GRIN2D (N1-dansyl-spermine)
ADCYAP1R1, SCTR, VIPR1, VIPR2 ([Arg16]chicken secretin)
FDFT1 (2-[4-(4-bromophenyl)phenyl]-4-methyl-octahydro-2H-1 4-benzoxazin-2-ol)
AGTR1 (N N`-bis-alkyl butylimmidazole 12b)
AVPR2 ([3H]desGly-NH2[D-Ile2 Ile4]VP)
HTR7 ([3H]SB269970)
KCNJ1, KCNJ15 (K+)
PTH1R, PTH2R ([Ile5 Trp23]PTHrP-(1-36) (human))
HTR2A, HTR2B, HTR2C ([125I]DOI)
ADCYAP1R1, VIPR1, VIPR2 (N-stearyl-[Nle17] neurotensin-(6-11)/VIP-(7-28))
F2R ([3H]haTRAP)
GHRHR ([125I]GHRH (human))
PPARG ([3H]AD5075)
